Hepatitis C virus (isolate Japanese): curated Gene Ontology annotations
Source: UniProt-GOA
Evidence codes: EXP inferred from experiment; IDA direct assay; IMP mutant phenotype; IPI physical interaction; ISS sequence or structural similarity

5'-3' RNA polymerase activity (molecular function, GO:0034062)
- P26662 (Genome polyprotein): enables, EXP PMID:11907226

ATP hydrolysis activity (molecular function, GO:0016887)
- P26662: enables, EXP PMID:20398661

DNA binding (molecular function, GO:0003677)
- P26662: enables, EXP PMID:18033802; enables, IMP PMID:18033802

DNA/DNA annealing activity (molecular function, GO:1990814)
- P26662: enables, IMP PMID:18033802

RNA binding (molecular function, GO:0003723)
- P26662: enables, EXP PMID:18033802; enables, IMP PMID:18033802

RNA folding chaperone (molecular function, GO:0140691)
- P26662: enables, IDA PMID:18033802

RNA helicase activity (molecular function, GO:0003724)
- P26662: enables, IDA PMID:8970970

RNA strand annealing activity (molecular function, GO:0033592)
- P26662: enables, IMP PMID:18033802

protein binding (molecular function, GO:0005515)
- P26662: enables, IPI with UniProtKB:Q07812 PMID:12925958; enables, IPI with UniProtKB:P62993 PMID:10318918; enables, IPI with UniProtKB:Q07812 (occurs in host cell nucleus) PMID:12925958

ribonucleoside triphosphate phosphatase activity (molecular function, GO:0017111)
- P26662: enables, EXP PMID:20398661

RNA stabilization (biological process, GO:0043489)
- P26662: involved in, IMP PMID:18033802

negative regulation of apoptotic process (biological process, GO:0043066)
- P26662: involved in, IDA PMID:12925958

negative regulation of cell cycle G1/S phase transition (biological process, GO:1902807)
- P26662: involved in, IDA PMID:12925958

symbiont-mediated activation of host apoptosis (biological process, GO:0052151)
- P26662: involved in, IDA PMID:12925958

host cell cytoplasm (cellular component, GO:0030430)
- P26662: located in, IDA PMID:12925958; located in, EXP PMID:9621068; located in, ISS

host cell cytosol (cellular component, GO:0044164)
- P26662: located in, IDA PMID:12925958

host cell endoplasmic reticulum membrane (cellular component, GO:0044167)
- P26662: located in, EXP PMID:16227268; located in, EXP PMID:16844119; located in, EXP PMID:15163730

host cell lipid droplet (cellular component, GO:0044186)
- P26662: located in, EXP PMID:23935497; located in, ISS

host cell mitochondrial membrane (cellular component, GO:0044191)
- P26662: located in, EXP PMID:15613354

host cell mitochondrion (cellular component, GO:0033650)
- P26662: located in, EXP PMID:16844119; located in, ISS

host cell nucleus (cellular component, GO:0042025)
- P26662: located in, IDA PMID:12925958; located in, EXP PMID:9621068; located in, EXP PMID:23468497

host cell plasma membrane (cellular component, GO:0020002)
- P26662: located in, ISS

protein-DNA complex (cellular component, GO:0032993)
- P26662: part of, IMP PMID:18033802

ribonucleoprotein complex (cellular component, GO:1990904)
- P26662: part of, IMP PMID:18033802
